Organism: Canis lupus familiaris
Source: Gene Ontology annotations
Aspect: cellular component
Evidence codes: IBA biological aspect of ancestor; IEA electronic annotation

Genes annotated directly (2):
- KMT2E (lysine methyltransferase 2E (inactive)): part of, IBA; IEA
- SETD5 (SET domain containing 5): part of, IBA; IEA

GO term: Set3 complex
A histone deacetylase complex that is involved in transcriptional regulation. In S. cerevisiae, this complex consists of Set3p, Snt1p, Hos4p, Sif2p, Cpr1p, Hos2p, and Hst1p.
Identifier: GO:0034967
Synonyms: HDAC3 complex; SET3C
Parent terms: is a histone deacetylase complex; part of nuclear chromosome; part of chromatin
